# GOBP_PROTEIN_DEACETYLATION

Organism: Homo sapiens
Source: MSigDB 2026.2.Hs, GO biological process

protein deacetylation

Members (28):
BEX4 BRMS1 CCAR2 DR1 EP300 FLNA FRY HDAC3 HDAC6 HDAC7 KAT14 KAT2A MBIP NNMT SGF29 SIRT1 SIRT2 SIRT3 SIRT4 SIRT5 SIRT6 SIRT7 TADA2A TADA3 TPPP
WDR5 YEATS2 ZZZ3

Exact source: GO:0006476
